CNOT10
Homo sapiens, miEAA, miRTarBase mature

microRNAs (2):
- hsa-miR-155-5p
- hsa-miR-615-3p
